Organism: Bos taurus
Source: Gene Ontology annotations
Aspect: cellular component
Evidence codes: IEA electronic annotation; ISS sequence or structural similarity

Genes annotated directly (5):
- LRP2 (LDL receptor related protein 2): located in, IEA
- PRF1 (perforin 1): located in, IEA
- CTSD (cathepsin D): is active in, IEA
- NGF (nerve growth factor): located in, ISS; IEA
- PTPN1 (protein tyrosine phosphatase non-receptor type 1): is active in, IEA

Further genes annotated to more specific terms (1):
PDLIM4

GO term: endosome lumen
The volume enclosed by the membrane of an endosome.
Identifier: GO:0031904
Parent terms: is a intracellular organelle lumen; part of endosome
Child terms with annotated genes: early endosome lumen (1); recycling endosome lumen (1)
